# synaptic transmission, dopaminergic

Organism: Bos taurus
Source: Gene Ontology annotations
Aspect: biological process
Evidence codes: IBA biological aspect of ancestor; IEA electronic annotation

The vesicular release of dopamine. from a presynapse, across a chemical synapse, the subsequent activation of dopamine receptors at the postsynapse of a target cell (neuron, muscle, or secretory cell) and the effects of this activation on the postsynaptic membrane potential and ionic composition of the postsynaptic cytosol. This process encompasses both spontaneous and evoked release of neurotransmitter and all parts of synaptic vesicle exocytosis. Evoked transmission starts with the arrival of an action potential at the presynapse.

Genes annotated directly (3):
- SNCA (synuclein alpha): involved in, IBA
- TH (tyrosine hydroxylase): involved in, IBA
- ADORA2A (adenosine A2a receptor): involved in, IBA

Genes annotated directly: involved in, IEA (5):
- DRD3 (dopamine receptor D3)
- DRD2 (dopamine receptor D2)
- DRD4 (dopamine receptor D4)
- DRD1 (dopamine receptor D1)
- DRD5 (dopamine receptor D5)

Further genes annotated to more specific terms (1):
SLC6A2

Identifier: GO:0001963
Synonyms: dopaminergic synaptic transmission
Parent terms: is a chemical synaptic transmission
Child terms with annotated genes: dopamine uptake involved in synaptic transmission (1)
